L-cystine transmembrane transporter activity
Macaca mulatta, Gene Ontology annotations

Enables the transfer of L-cystine from one side of a membrane to the other.

Identifier: GO:0015184
Parent terms: is a sulfur amino acid transmembrane transporter activity; is a L-amino acid transmembrane transporter activity; is a modified amino acid transmembrane transporter activity
Aspect: molecular function
Evidence codes: IBA biological aspect of ancestor; IEA electronic annotation

Genes annotated directly (3):
- CTNS (cystinosin, lysosomal cystine transporter): enables, IBA; IEA
- SLC7A9 (solute carrier family 7 member 9): enables, IEA; IBA
- SLC1A4 (solute carrier family 1 member 4): enables, IEA
